STAT6 (signal transducer and activator of transcription 6)
Homo sapiens, ChEA3 tissue library, skin

Content: genes co-expressed with the factor in samples of this tissue

Co-expressed genes (300):
EML3, CTDSP1, SBNO2, ZSWIM8, WDTC1, OSBPL5, TBC1D9B, INF2, TNK2, NPEPL1, ACAP3, MINK1, PLEKHM2, TLE5, RNH1, PPP1R9B, LDB1, MAPKBP1, ARAP1, FURIN, FHIP2B, CIC, MAP3K6, USF2, EHBP1L1,
TOLLIP, DPP7, ABHD17A, MXD4, ZNF316, SH3GLB2, CHD3, AP5Z1, TOM1L2, TMEM259, CEP170B, MYO18A, RXRA, LMNA, USP20, ZMIZ2, ARHGEF1, PKD1, FAM193B, RNPEPL1, TOM1, UBXN6, PPP1R12C, PLXNB2, CNOT12,
ANAPC2, MVP, TSC22D4, TNRC18, AKT2, GRN, DNM2, TRIM47, SUN2, MIB2, ABR, KIFC3, IL17RC, RARG, ENGASE, LRP10, KIAA0930, FBRS, GAK, CAPN1, CAMTA2, PPP6R2, FBXW5, GNA11, NAPA,
KIFC2, PLXNB1, GNB2, RALGDS, ABTB1, MED15, FLYWCH1, STIM1, CALCOCO1, MEF2D, PFKL, GRAMD4, MGAT4B, MTSS2, SORBS3, REXO1, ABCA2, SBF1, ZDHHC1, PNPLA2, NUCB1, DNAJB2, SNX33, CORO1B, GRK2,
RAI1, GRINA, CDC42BPB, RGL2, MAPKAPK2, HDAC5, LAMP1, MAN2B1, SGSM2, DAB2IP, SLC38A10, ZER1, MAP2K2, D2HGDH, EXOC3, PIEZO1, ATF6B, RP11-1212A22.1, MICALL2, VPS26B, CUL9, AGAP3, CRIP2, PML, KLF13,
RAPGEF1, PHRF1, AP2A1, ZBTB7B, WDR81, MROH1, PARP10, MBD6, RAB5C, CENPB, BCL2L2, SEPTIN9, SNRNP70, DNAJC5, TEPSIN, ADAM15, CD81, HGS, COL16A1, RARA, MAFK, TYK2, EVI5L, FZR1, KMT2B,
RP11-958N24.1, SKI, CST3, SH3PXD2A, HR, PCDHGC3, HDAC10, OS9, AKT1, PBXIP1, MYO9B, BAIAP2, TBC1D17, NIBAN2, BAHCC1, RELA, NCOR2, NFIC, TSNARE1, SSH3, EPS8L2, SIRPA, GPC1, MAPK8IP3, MAPRE3,
AGPAT2, STK11, LZTS2, YPEL3, SLC66A2, CLASRP, MLLT6, H6PD, CTDSP2, SIN3B, ULK3, MAP1LC3A, CDC42BPG, STARD3, UNC93B1, ZNF865, ARHGEF10L, TNFRSF1A, PTPN23, ANO9, NUMA1, ZDHHC5, MMP14, DVL3, RAB1B,
HSF4, EPHX1, AHDC1, PIK3R2, SRC, KIF1C, PPP6R1, GIPC1, CTSZ, TBC1D2B, ULK1, MAP7D1, TNS2, ATXN7L3, CLCN7, CSNK1G2, FKBP8, OGFR, AP2A2, HGSNAT, PLEKHN1, NBL1, PKD1P1, MGAT1, RP11-5A19.5,
ERF, SREBF1, RAB11B, ARSA, PPP1R37, CHMP4B, KATNIP, NDST1, BAP1, VAT1, EPHB6, WASH7P, SCAMP4, MARK2, RGS12, CTSD, PLD2, NFIX, SEPTIN5, MYO1C, ACADVL, RIN3, SCRIB, SDF4, GIT1,
SPSB3, PACS1, HSF1, MICAL1, ADD1, TBC1D10A, NAGLU, HIP1R, HLA-E, FAM53B, RABEP2, ARRDC2, MLXIP, HDAC7, OGDH, GJD3, LEMD2, MLLT1, NPIPA1, NISCH, MAP4, BTBD2, PINK1, CYB5R3, VPS37C,
MAP3K11, MAN2C1, ARHGDIA, CLUH, KREMEN1, PLEKHG5, BCL9L, NAPRT, MEGF6, TMEM175, GNAI2, RAB35, TNFSF12, PKP1, WBP2, KDM6B, ZBTB47, CEBPB, SGSM3, NCK2, ITPR3, TRIM29, RNF31, NFATC1, PLXNB3
